Relations of Homo sapiens MICU3 in curated interaction databases, through Pathway Commons

MICU3 interacts with ALB (BioGRID) [PMID 33961781]; CLK1 (BioGRID) [PMID 26167880]; CYLD (BioGRID) [PMID 27591049]; DBT (BioGRID) [PMID 33961781]; IGHM (BioGRID) [PMID 33961781]; KLHDC3 (BioGRID) [PMID 33961781]; MICU1 (IntAct/BioGRID) [PMID 28514442, 33961781]; PKP1 (BioGRID) [PMID 33961781]; PLBD1 (BioGRID) [PMID 33961781]; PPP2R5A (BioGRID) [PMID 33961781]; SERPINA1 (BioGRID) [PMID 33961781]; SERPINB2 (BioGRID) [PMID 33961781]; SFXN1 (BioGRID) [PMID 34079125]; THUMPD3 (IntAct/BioGRID) [PMID 28514442, 33961781].
MICU3 is in a complex with MCU (IntAct) [PMID 14681455, 31862210, 32315830]; MICU1 (IntAct) [PMID 14681455, 31862210, 32315830]; SMDT1 (IntAct) [PMID 14681455, 31862210, 32315830].